# Pard6g

Organism: Mus musculus
Source: miEAA, miRTarBase mature

microRNAs (5):
mmu-miR-181a-5p, mmu-miR-340-5p, mmu-miR-9-5p, mmu-miR-324-3p, mmu-miR-223-3p
